microRNA set: response to angiotensin (GO:1990776)
Species: Mus musculus
Database: miEAA, GO Annotations indirect mature

microRNAs (13):
mmu-miR-3473c, mmu-miR-148a-3p, mmu-miR-466i-3p, mmu-miR-511-3p, mmu-miR-494-3p, mmu-let-7e-5p, mmu-let-7b-5p, mmu-miR-324-3p, mmu-miR-582-5p, mmu-miR-29a-3p, mmu-miR-29b-3p, mmu-miR-136-5p, mmu-miR-669f-3p
